Organism: Drosophila melanogaster
Source: FlyEnrichr library GO Biological Process GeneRIF
Set type: genes linked to the term through PubMed papers that mention both

Genes (14):
- 38778
- baz (bazooka)
- cher (cheerio)
- Lam (Lamin)
- Mical (Molecule interacting with CasL)
- Moe (Moesin)
- pbl (pebble)
- Rab6 (Rab6)
- RhoGEF2 (Rho guanine nucleotide exchange factor 2)
- Sema1a (Semaphorin 1a)
- sktl (skittles)
- Src64B (Src oncogene at 64B)
- vari (varicose)
- wash (washout)

Set: actin filament reorganization (GO:0090527)
